positive regulation of hair follicle cell proliferation
Canis lupus familiaris, Gene Ontology annotations

Any process that activates or increases the rate or extent of hair follicle cell proliferation.

Identifier: GO:0071338
Synonyms: up regulation of hair follicle cell proliferation; up-regulation of hair follicle cell proliferation; upregulation of hair follicle cell proliferation
Parent terms: is a positive regulation of cell population proliferation; is a regulation of hair follicle cell proliferation
Regulates: positively regulates hair follicle cell proliferation
Aspect: biological process
Evidence codes: IEA electronic annotation

Genes annotated directly (1):
- FGF10 (fibroblast growth factor 10): involved in, IEA
